microRNA set: positive regulation of DNA binding (GO:0043388)
Species: Rattus norvegicus
Database: miEAA, GO Annotations indirect mature

microRNAs (21):
- rno-miR-21-5p
- rno-miR-664-3p
- rno-miR-18a-5p
- rno-miR-31a-5p
- rno-miR-27a-5p
- rno-miR-9a-5p
- rno-miR-206-3p
- rno-miR-181c-5p
- rno-miR-27a-3p
- rno-let-7d-5p
- rno-miR-1-3p
- rno-miR-141-3p
- rno-let-7a-5p
- rno-miR-125a-5p
- rno-miR-320-3p
- rno-miR-145-5p
- rno-miR-181d-3p
- rno-miR-132-3p
- rno-miR-199a-5p
- rno-miR-338-3p
- rno-miR-290
